# C19orf44

Organism: Homo sapiens
Source: miEAA, miRTarBase mature

microRNAs (12):
- hsa-miR-141-5p
- hsa-miR-1468-3p
- hsa-miR-4426
- hsa-miR-4647
- hsa-miR-4662b
- hsa-miR-5003-3p
- hsa-miR-548aj-5p
- hsa-miR-548aw
- hsa-miR-548f-5p
- hsa-miR-548g-5p
- hsa-miR-548x-5p
- hsa-miR-8063
